# negative regulation of apoptotic process (GO:0043066)

Organism: Mus musculus
Source: miEAA, GO Annotations indirect mature

microRNAs (476):
mmu-let-7a-5p, mmu-let-7b-5p, mmu-let-7d-5p, mmu-let-7e-5p, mmu-let-7i-5p, mmu-miR-100-5p, mmu-miR-101a-3p, mmu-miR-101b-3p, mmu-miR-103-3p, mmu-miR-106a-5p, mmu-miR-106b-5p, mmu-miR-107-3p, mmu-miR-10a-5p, mmu-miR-10b-5p, mmu-miR-1187, mmu-miR-1192, mmu-miR-1194, mmu-miR-1195, mmu-miR-1197-3p, mmu-miR-1198-5p, mmu-miR-1199-5p, mmu-miR-122-5p, mmu-miR-124-3p, mmu-miR-124-5p, mmu-miR-1251-5p,
mmu-miR-125a-3p, mmu-miR-125a-5p, mmu-miR-125b-2-3p, mmu-miR-125b-5p, mmu-miR-1264-3p, mmu-miR-126a-3p, mmu-miR-126a-5p, mmu-miR-127-3p, mmu-miR-128-3p, mmu-miR-129-1-3p, mmu-miR-129-2-3p, mmu-miR-129-5p, mmu-miR-130a-3p, mmu-miR-130b-3p, mmu-miR-132-3p, mmu-miR-133a-3p, mmu-miR-134-5p, mmu-miR-135a-5p, mmu-miR-136-5p, mmu-miR-137-3p, mmu-miR-138-5p, mmu-miR-139-5p, mmu-miR-140-3p, mmu-miR-140-5p, mmu-miR-141-3p,
mmu-miR-142a-3p, mmu-miR-142a-5p, mmu-miR-143-3p, mmu-miR-143-5p, mmu-miR-144-3p, mmu-miR-145a-5p, mmu-miR-145b, mmu-miR-146a-3p, mmu-miR-146a-5p, mmu-miR-146b-5p, mmu-miR-148a-3p, mmu-miR-149-5p, mmu-miR-150-5p, mmu-miR-152-3p, mmu-miR-153-3p, mmu-miR-154-5p, mmu-miR-155-3p, mmu-miR-155-5p, mmu-miR-15a-5p, mmu-miR-15b-5p, mmu-miR-16-5p, mmu-miR-17-3p, mmu-miR-17-5p, mmu-miR-181a-5p, mmu-miR-181b-5p,
mmu-miR-181c-3p, mmu-miR-181c-5p, mmu-miR-181d-5p, mmu-miR-182-5p, mmu-miR-184-3p, mmu-miR-1843a-5p, mmu-miR-185-5p, mmu-miR-186-5p, mmu-miR-188-3p, mmu-miR-188-5p, mmu-miR-1895, mmu-miR-1896, mmu-miR-1897-3p, mmu-miR-1897-5p, mmu-miR-18a-5p, mmu-miR-1902, mmu-miR-1903, mmu-miR-1904, mmu-miR-1906, mmu-miR-1907, mmu-miR-190a-5p, mmu-miR-1912-3p, mmu-miR-1927, mmu-miR-1928, mmu-miR-1930-5p,
mmu-miR-1933-3p, mmu-miR-1936, mmu-miR-194-5p, mmu-miR-1943-5p, mmu-miR-1946a, mmu-miR-1946b, mmu-miR-1949, mmu-miR-1954, mmu-miR-1955-3p, mmu-miR-1958, mmu-miR-195a-5p, mmu-miR-1960, mmu-miR-1962, mmu-miR-1968-5p, mmu-miR-196a-5p, mmu-miR-1983, mmu-miR-199a-3p, mmu-miR-199a-5p, mmu-miR-19a-3p, mmu-miR-19b-3p, mmu-miR-1a-3p, mmu-miR-1b-5p, mmu-miR-200a-3p, mmu-miR-200b-3p, mmu-miR-200c-3p,
mmu-miR-202-3p, mmu-miR-202-5p, mmu-miR-203-3p, mmu-miR-203-5p, mmu-miR-204-5p, mmu-miR-205-5p, mmu-miR-206-3p, mmu-miR-207, mmu-miR-208a-3p, mmu-miR-208a-5p, mmu-miR-208b-3p, mmu-miR-20a-5p, mmu-miR-20b-5p, mmu-miR-210-3p, mmu-miR-210-5p, mmu-miR-211-5p, mmu-miR-212-3p, mmu-miR-212-5p, mmu-miR-2136, mmu-miR-214-3p, mmu-miR-216a-5p, mmu-miR-216b-5p, mmu-miR-217-5p, mmu-miR-2183, mmu-miR-219a-5p,
mmu-miR-21a-3p, mmu-miR-21a-5p, mmu-miR-22-3p, mmu-miR-221-3p, mmu-miR-222-3p, mmu-miR-223-3p, mmu-miR-224-5p, mmu-miR-23a-3p, mmu-miR-23a-5p, mmu-miR-23b-3p, mmu-miR-23b-5p, mmu-miR-24-2-5p, mmu-miR-24-3p, mmu-miR-25-3p, mmu-miR-26a-5p, mmu-miR-26b-5p, mmu-miR-27a-3p, mmu-miR-27a-5p, mmu-miR-27b-3p, mmu-miR-28a-5p, mmu-miR-28b, mmu-miR-28c, mmu-miR-290a-5p, mmu-miR-291a-3p, mmu-miR-291a-5p,
mmu-miR-291b-3p, mmu-miR-291b-5p, mmu-miR-292a-5p, mmu-miR-294-3p, mmu-miR-295-3p, mmu-miR-296-3p, mmu-miR-296-5p, mmu-miR-297a-5p, mmu-miR-297b-3p, mmu-miR-297b-5p, mmu-miR-297c-5p, mmu-miR-298-5p, mmu-miR-29a-3p, mmu-miR-29a-5p, mmu-miR-29b-1-5p, mmu-miR-29b-3p, mmu-miR-29c-3p, mmu-miR-301a-3p, mmu-miR-301b-3p, mmu-miR-302a-3p, mmu-miR-302b-3p, mmu-miR-302c-3p, mmu-miR-302d-3p, mmu-miR-3057-3p, mmu-miR-3057-5p,
mmu-miR-3058-5p, mmu-miR-3060-3p, mmu-miR-3064-5p, mmu-miR-3065-5p, mmu-miR-3066-5p, mmu-miR-3067-5p, mmu-miR-3071-5p, mmu-miR-3072-3p, mmu-miR-3073a-5p, mmu-miR-3074-2-3p, mmu-miR-3074-5p, mmu-miR-3076-5p, mmu-miR-3079-5p, mmu-miR-3082-5p, mmu-miR-3084-3p, mmu-miR-3085-3p, mmu-miR-3087-3p, mmu-miR-3088-3p, mmu-miR-3089-5p, mmu-miR-3090-5p, mmu-miR-3095-3p, mmu-miR-3095-5p, mmu-miR-3097-3p, mmu-miR-3097-5p, mmu-miR-3098-3p,
mmu-miR-3099-3p, mmu-miR-30a-5p, mmu-miR-30b-3p, mmu-miR-30b-5p, mmu-miR-30c-5p, mmu-miR-30d-5p, mmu-miR-30e-5p, mmu-miR-31-5p, mmu-miR-3100-3p, mmu-miR-3101-5p, mmu-miR-3102-3p, mmu-miR-3102-5p, mmu-miR-3103-3p, mmu-miR-3105-3p, mmu-miR-3105-5p, mmu-miR-3106-5p, mmu-miR-3108-5p, mmu-miR-3112-5p, mmu-miR-3113-5p, mmu-miR-32-5p, mmu-miR-320-3p, mmu-miR-322-5p, mmu-miR-323-3p, mmu-miR-324-3p, mmu-miR-324-5p,
mmu-miR-326-3p, mmu-miR-327, mmu-miR-329-3p, mmu-miR-33-5p, mmu-miR-335-3p, mmu-miR-335-5p, mmu-miR-338-5p, mmu-miR-339-5p, mmu-miR-340-5p, mmu-miR-342-3p, mmu-miR-342-5p, mmu-miR-343, mmu-miR-344-3p, mmu-miR-344b-3p, mmu-miR-344d-3p, mmu-miR-344e-3p, mmu-miR-344f-3p, mmu-miR-344f-5p, mmu-miR-344g-3p, mmu-miR-345-3p, mmu-miR-346-3p, mmu-miR-3470a, mmu-miR-3470b, mmu-miR-3473a, mmu-miR-3473c,
mmu-miR-3473d, mmu-miR-34a-5p, mmu-miR-34b-5p, mmu-miR-34c-5p, mmu-miR-350-3p, mmu-miR-351-5p, mmu-miR-3572-3p, mmu-miR-362-3p, mmu-miR-362-5p, mmu-miR-363-3p, mmu-miR-363-5p, mmu-miR-365-3p, mmu-miR-367-3p, mmu-miR-369-3p, mmu-miR-370-3p, mmu-miR-374b-5p, mmu-miR-374c-5p, mmu-miR-375-3p, mmu-miR-376c-3p, mmu-miR-377-3p, mmu-miR-380-5p, mmu-miR-381-3p, mmu-miR-383-5p, mmu-miR-384-3p, mmu-miR-384-5p,
mmu-miR-3961, mmu-miR-3963, mmu-miR-3971, mmu-miR-410-3p, mmu-miR-410-5p, mmu-miR-412-3p, mmu-miR-421-3p, mmu-miR-421-5p, mmu-miR-425-5p, mmu-miR-429-3p, mmu-miR-431-5p, mmu-miR-433-3p, mmu-miR-434-3p, mmu-miR-448-3p, mmu-miR-449a-5p, mmu-miR-450b-3p, mmu-miR-451a, mmu-miR-452-5p, mmu-miR-453, mmu-miR-455-3p, mmu-miR-463-3p, mmu-miR-465a-3p, mmu-miR-465a-5p, mmu-miR-465b-3p, mmu-miR-465b-5p,
mmu-miR-465c-3p, mmu-miR-465c-5p, mmu-miR-466a-3p, mmu-miR-466a-5p, mmu-miR-466b-3p, mmu-miR-466c-3p, mmu-miR-466d-3p, mmu-miR-466d-5p, mmu-miR-466e-3p, mmu-miR-466e-5p, mmu-miR-466f-3p, mmu-miR-466f-5p, mmu-miR-466g, mmu-miR-466h-3p, mmu-miR-466h-5p, mmu-miR-466i-3p, mmu-miR-466i-5p, mmu-miR-466j, mmu-miR-466k, mmu-miR-466l-3p, mmu-miR-466l-5p, mmu-miR-466m-3p, mmu-miR-466m-5p, mmu-miR-466n-3p, mmu-miR-466n-5p,
mmu-miR-466o-3p, mmu-miR-466p-3p, mmu-miR-466p-5p, mmu-miR-466q, mmu-miR-467b-5p, mmu-miR-467e-5p, mmu-miR-467f, mmu-miR-467g, mmu-miR-467h, mmu-miR-468-3p, mmu-miR-485-5p, mmu-miR-486a-5p, mmu-miR-493-3p, mmu-miR-494-3p, mmu-miR-495-3p, mmu-miR-497a-5p, mmu-miR-497b, mmu-miR-499-5p, mmu-miR-500-3p, mmu-miR-501-3p, mmu-miR-503-5p, mmu-miR-509-5p, mmu-miR-5098, mmu-miR-5101, mmu-miR-511-3p,
mmu-miR-511-5p, mmu-miR-5110, mmu-miR-5113, mmu-miR-5116, mmu-miR-5119, mmu-miR-5120, mmu-miR-5123, mmu-miR-5125, mmu-miR-5128, mmu-miR-5130, mmu-miR-5135, mmu-miR-539-3p, mmu-miR-539-5p, mmu-miR-540-3p, mmu-miR-541-5p, mmu-miR-542-3p, mmu-miR-543-3p, mmu-miR-544-3p, mmu-miR-544-5p, mmu-miR-546, mmu-miR-568, mmu-miR-590-3p, mmu-miR-615-5p, mmu-miR-664-3p, mmu-miR-665-3p,
mmu-miR-666-3p, mmu-miR-668-3p, mmu-miR-669a-3-3p, mmu-miR-669a-3p, mmu-miR-669b-5p, mmu-miR-669c-3p, mmu-miR-669d-5p, mmu-miR-669e-5p, mmu-miR-669f-3p, mmu-miR-669h-3p, mmu-miR-669i, mmu-miR-669j, mmu-miR-669k-3p, mmu-miR-669m-3p, mmu-miR-669m-5p, mmu-miR-669o-3p, mmu-miR-670-5p, mmu-miR-673-5p, mmu-miR-674-5p, mmu-miR-675-3p, mmu-miR-677-5p, mmu-miR-679-5p, mmu-miR-680, mmu-miR-683, mmu-miR-684,
mmu-miR-686, mmu-miR-687, mmu-miR-690, mmu-miR-691, mmu-miR-692, mmu-miR-694, mmu-miR-696, mmu-miR-703, mmu-miR-706, mmu-miR-708-5p, mmu-miR-709, mmu-miR-710, mmu-miR-712-5p, mmu-miR-713, mmu-miR-714, mmu-miR-717, mmu-miR-721, mmu-miR-741-3p, mmu-miR-742-3p, mmu-miR-743a-3p, mmu-miR-743b-3p, mmu-miR-743b-5p, mmu-miR-758-3p, mmu-miR-759, mmu-miR-760-3p,
mmu-miR-760-5p, mmu-miR-761, mmu-miR-767, mmu-miR-7a-1-3p, mmu-miR-7a-2-3p, mmu-miR-7a-5p, mmu-miR-7b-5p, mmu-miR-802-5p, mmu-miR-804, mmu-miR-873a-5p, mmu-miR-875-5p, mmu-miR-876-5p, mmu-miR-879-5p, mmu-miR-881-3p, mmu-miR-882, mmu-miR-883a-3p, mmu-miR-883a-5p, mmu-miR-883b-3p, mmu-miR-9-5p, mmu-miR-92a-2-5p, mmu-miR-92a-3p, mmu-miR-92b-3p, mmu-miR-93-5p, mmu-miR-98-5p, mmu-miR-99a-5p,
mmu-miR-99b-5p
